Breast_Parker09_306genes_IntrinsicGenes_HuShort
Homo sapiens, GeneSigDB

Supplementary Table 7- Intrinsic List Hu2006 Short

Tissue: Breast
Study organism: Human
Platform: multiple platforms
Source paper: PMID 19204204, SupplementaryTable71

Genes (244):
ABCC3, ACOX2, ACSL3, ACTN4, ADIRF, AGO2, AK2, AMFR, ARF1, ARHGDIB, ARL6IP1, ARNT2, ASF1A, ATP5MC1, ATP6AP1, ATP6V0A1, AURKA, BAG4, BIRC2, BKGD, BMP7, BRAF, BRCA1, BTF3, BUB1,
BUB3, C4B, CAMP, CASP1, CASP3, CASP7, CCNG2, CCNH, CD3D, CD4, CD58, CD59, CDC123, CDC6, CDH1, CDH11, CDH12, CDH3, CDK1, CDKN2D, CDKN3, CDV3, CDX1, CEBPB, CEBPG,
CENPE, CENPF, CES2, CETN3, CFB, CHAD, CHI3L1, CHI3L2, CHN1, CKS1B, CKS2, CLDN3, CLDN4, CLGN, CLTC, COX17, CSE1L, CSK, CSRP2, CST6, CXCL9, DAZAP2, DNAJC12, DNMT1, DUSP4,
DUSP6, DYRK4, ECHDC1, EPHX2, ERBB2, ETFA, EXOSC9, EXT2, FADD, FAM120A, FAM3C, FANCA, FGF12, FOLR1, FOXC1, FPGS, FUBP1, GARS1, GART, GATA3, GATM, GLG1, GPR19, GPSM1, GRB7,
GRIK3, GSE1, GSTK1, GSTM3, GSTP1, GSTT1, H2AZ2, H3-3B, HDAC2, HOXB6, HTATIP2, ID4, IDH2, IFI6, IFITM1, IFT46, IGBP1, IGFBP2, IL13RA1, IMPA2, INPP4B, INSM1, ISG15, ISG20, ITGB4,
KDM5A, KIT, KRT13, KRT18, LAMA3, LFNG, LSM1, LYN, MAPK8IP2, MCM3, MFAP2, MMP1, MMP7, MS4A1, MTHFD1, MUC1, MUM1, MXI1, MYB, MYBL2, MYO6, NDUFA7, NDUFB5, NFIB, NINJ1,
NLRP2, NME1, NME2, NMI, NRIP1, OSTF1, PAPSS2, PARD6A, PAXIP1, PCLAF, PCM1, PCNA, PDCD4, PDCD5, PDHA1, PDIA4, PDXDC1, PEX1, PGM1, PHB2, PHYH, PIGT, PNMT, POLB, PPFIBP2,
PPOX, PPP2R5A, PRAME, PRKACB, PRKAR1A, PRKCI, PRNP, PSMA3, PSMC6, PTPRN2, PUM3, RAB3A, RABEP1, RBBP8, RBM8A, RBX1, RCAN1, RCC1, RECK, RFC4, RPA3, RPL11, RRAGA, SALL2, SDC1,
SEM1, SEMA3B, SEPTIN7, SFRP1, SGCD, SKP1, SLC39A6, SMAD2, SNRPB2, SNRPD1, SOX4, SQOR, SREBF1, SSR4, ST3GAL4, ST6GALNAC2, STAT1, STK24, STX3, SYNGR1, SYT17, TARBP1, TCEAL1, TCF3, TCF7L2,
TFF3, TFRC, TGFBR3, TLR5, TOP2A, TOP2B, TP53BP2, TRAF4, TSG101, TTLL4, TYMS, UBE2Z, UCHL1, UTP18, WNK1, XBP1, YIF1A, ZBTB4, ZFHX4
